Disease: cone-rod dystrophy 24
Species: Rattus norvegicus
Database: Alliance of Genome Resources disease annotations
Description: A cone-rod dystrophy that is characterized by night blindness, defective color vision, and reduced visual acuity and that has material basis in heterozygous mutation in the UNC119 gene on chromosome 17q11.
Identifier: DOID:0081449
Synonyms: CORD24
Parent terms: is a cone-rod dystrophy; is a autosomal dominant disease
Evidence codes: IEA electronic annotation

Associated genes (1):
- Unc119 (unc-119 lipid binding chaperone): implicated via orthology, IEA based on UNC119 (Hsa)
